microRNA set: WP1302 Estrogen metabolism
Species: Rattus norvegicus
Database: miEAA, miRWalk Pathways mature

microRNAs (1):
- rno-miR-21-5p
